Disease: Coffin-Siris syndrome 11
Species: Homo sapiens
Database: Rat Genome Database disease ontology annotations
Description: A Coffin-Siris syndrome characterized by global developmental delay and impaired intellectual development associated with hypotonia, feeding difficulties, and variable dysmorphic features that has material basis in heterozygous mutation in the SMARCD1 gene on chromosome 12q13.12.
Identifier: DOID:0112372
Synonyms: CSS11
Parent terms: is a Coffin-Siris syndrome
Evidence codes: IAGP association of genotype and phenotype

Genes annotated directly (1):
- SMARCD1 (SWI/SNF related BAF chromatin remodeling complex subunit D1): IAGP from ClinVar; IAGP from OMIM; IAGP from ClinVar PMID:25741868
